ROXADUSTAT
Homo sapiens, DGIdb

Targets (5):
- EGLN1 (egl-9 family hypoxia inducible factor 1): inhibitor; ChEMBL, TTD, TdgClinicalTrial
- RAB4B-EGLN2 (RAB4B-EGLN2 readthrough (NMD candidate)): TTD
- P4HTM (prolyl 4-hydroxylase, transmembrane): inhibitor; ChEMBL
- EGLN3 (egl-9 family hypoxia inducible factor 3): inhibitor; ChEMBL, TdgClinicalTrial
- EGLN2 (egl-9 family hypoxia inducible factor 2): inhibitor; ChEMBL, GuideToPharmacology, TdgClinicalTrial
